oas2
Homo sapiens, Harmonizome dataset GeneRIF Biological Term Annotations

2'-5'-oligoadenylate synthetase 2, 69/71kDa. This gene encodes a member of the 2-5A synthetase family, essential proteins involved in the innate immune response to viral infection. The encoded protein is induced by interferons and uses adenosine triphosphate in 2'-specific nucleotidyl transfer reactions to synthesize 2',5'-oligoadenylates (2-5As). These molecules activate latent RNase L, which results in viral RNA degradation and the inhibition of viral replication. The three known members of this gene family are located in a cluster on chromosome 12. Alternatively spliced transcript variants encoding different isoforms have been described. [provided by RefSeq, Jul 2008] (NCBI Entrez Gene Database, 4939)

Set type: biological term
Association: gene-biological term associations from literature-supported statements describing functions of genes
Measurement: association by literature curation

Genes (6):
- CD209 (CD209 molecule)
- NOD2 (nucleotide binding oligomerization domain containing 2)
- OAS2 (2'-5'-oligoadenylate synthetase 2)
- OAS3 (2'-5'-oligoadenylate synthetase 3)
- OASL (2'-5'-oligoadenylate synthetase like)
- RNASEL (ribonuclease L)
